# phytochelatin biosynthetic process

Organism: Nakaseomyces glabratus CBS 138
Source: Gene Ontology annotations
Aspect: biological process
Evidence codes: IEA electronic annotation

The chemical reactions and pathways resulting in the formation of phytochelatins, any of a group of peptides that bind metals (Cd, Zn, Cu, Pb, Hg) in thiolate coordination complexes. The structure is of the type (gamma-glutamyl-cysteinyl)n-glycine, where n is 2 to 11.

Genes annotated directly (1):
- GSH2 (glutathione synthase): acts upstream of or within, IEA

Identifier: GO:0046938
Synonyms: phytochelatin anabolism; phytochelatin biosynthesis; phytochelatin formation; phytochelatin synthesis
Parent terms: is a biosynthetic process; is a phytochelatin metabolic process
